# ER to Golgi transport vesicle membrane

Organism: Homo sapiens
Source: miEAA, miRPathDB GO Cellular component mature

microRNAs (6):
- hsa-miR-148a-3p
- hsa-miR-152-3p
- hsa-miR-30a-5p
- hsa-miR-4425
- hsa-miR-6759-5p
- hsa-miR-6796-5p
